Organism: Gallus gallus
Source: Gene Ontology annotations
Aspect: cellular component
Further genes annotated only to more specific terms: 451
Evidence codes: IBA biological aspect of ancestor; IDA direct assay; IEA electronic annotation; ISS sequence or structural similarity

Genes annotated directly (7):
- CHMP2B (charged multivesicular body protein 2B): colocalizes with, IEA
- PLEKHF1 (pleckstrin homology and FYVE domain containing 1): colocalizes with, IEA
- SMAD6 (SMAD family member 6): located in, IDA (part of lens epithelial cell; part of lens fiber cell) PMID:17592637
- SPAST (spastin): colocalizes with, IEA
- TMEM175 (transmembrane protein 175): is active in, IBA | located in, ISS
- TOM1 (target of myb1 membrane trafficking protein): is active in, IBA | located in, ISS; IEA
- UBXN6 (UBX domain protein 6): part of, IEA

Genes annotated directly: located in, IEA (124):
A0A3Q2TX29, A0A8V0Y0L8, A0A8V0ZVA9, ABCA1, ABCA2, ABCB6, ABCG1, ABCG4, ACKR3, ANKFY1, ANKRD13D, ANXA1, APP, APPL2, ARPC2, ARRDC4, ATG9A, ATP6V0A4, ATP6V0B, BECN1, BIN1, BIRC6, BLOC1S6, CD164, CDK2,
CDKN1B, CHMP1B, CLEC18, CLTA, CLTC, CREG1, CST7, CUBN, CYBA, DGKH, DGKQ, DYSF, ECE1, EEA1, EHBP1, EHBP1L1, EZR, FGFR4, FKBP15, FLOT2, FLT1, FYCO1, FYN, GAPVD1, GIGYF2,
GPC1, GPR15, GRAP2, HGS, IGF2R, KCNK7, KDR, LAMP1, LAPTM4B, LPAR1, LPAR2, LRP2, LRRK2, M6PR, MARCHF3, MARCHF8, MLC1, MVB12A, NOX1, NPC1, NSG1, NTRK2, OSBPL11, PDCD6, PKN3,
PLD1, PTP4A2, RAB11FIP3, RAB11FIP4, RAB21, RAB35, RAB5C, RASSF9, RFTN1, RNF13, RNF32, RPS6KC1, RUFY1, SLC11A2, SLC9A6, SMPD1, SNX1, SNX10, SNX17, SNX27, SPPL2C, STARD3, STARD3NL, STX8, SYTL4,
TFRC, TGFB2, THSD1, TLR7, TMEM106B, TMEM173, TMEM184A, TMEM192, TNK2, UBAP1, UBR4, USP8, VAC14, VAMP4, VPS33B, VPS35, VPS36, VPS37B, VPS8, YKT6, ZFYVE16, ZFYVE9, ZNRF1, ZNRF2

Genes annotated directly: is active in, IBA | located in, IEA (33):
AP1AR ARRDC3 ASTN1 ASTN2 BACE1 C16orf62 C9orf72 CLVS1 CLVS2 COMMD1 CTSE1 DSCR3 GPR182 GPR61 LRPAP1 OCIAD2 PI4K2A PTPN23 RAB11FIP2 RAB3A RABEP1 SNX11 STEAP1 STEAP2 STEAP4
TOM1L1 UNC93B1 VPS26A VPS29 VPS4A VPS4B WASHC4 WASHC5

Genes annotated directly: is active in, IBA (35):
STAMBPL1, RAB33B, EXPH5, CLINT1, PACSIN2, UVRAG, GPR62, ATP9B, PACSIN1, RAB3C, DOPEY2, RAB17, VPS16, SNX5, RAB40B, RAB28, EPN2, VPS11, ATP9A, BACE2, PI4K2B, RAB37, VPS29L, RAB26, STEAP3,
A0A8V1ABB1, VAMP7, DOP1B, RAB8A, RAB8B, SNX25, STAMBP, VPS18, PACSIN3, TOM1L2

Genes annotated directly: located in, IEA; ISS (7):
- CAV1 (caveolin 1)
- CDH1 (cadherin 1)
- EGFR (epidermal growth factor receptor)
- GRB2 (growth factor receptor bound protein 2)
- RAB10 (RAB10, member RAS oncogene family)
- SLC46A1 (solute carrier family 46 member 1)
- SORL1 (sortilin related receptor 1)

Genes annotated directly: located in, ISS; IEA (4):
- ARF6 (ADP ribosylation factor 6)
- GFRA1 (GDNF family receptor alpha 1)
- TNFAIP1 (TNF alpha induced protein 1)
- TOLLIP (toll interacting protein)

GO term: endosome
A vacuole to which materials ingested by endocytosis are delivered.
Identifier: GO:0005768
Parent terms: is a cytoplasmic vesicle; part of endomembrane system
Child terms with annotated genes: early endosome (261); late endosome (220); endosome membrane (346); endosome lumen (6); CORVET complex (7); endolysosome (10); ESCRT complex (25); pinosome (4); recycling endosome (134); tubular endosome (4); sorting endosome (3); presynaptic endosome (4); postsynaptic endosome (7); endosomal intralumenal vesicle (5); TRAPPII protein complex (4)
